osteoblast proliferation (GO:0033687)
Rattus norvegicus, miEAA, GO Annotations indirect mature

microRNAs (4):
rno-miR-16-5p, rno-miR-34a-5p, rno-miR-15b-5p, rno-miR-1-3p
